Organism: Mus musculus
Source: Gene Ontology annotations
Aspect: biological process
Evidence codes: IDA direct assay

Genes annotated directly (1):
- Tnn (tenascin N): involved in, IDA PMID:14709716

Complexes and other annotated entities (1):
- Tenascin-W complex: involved in, IDA PMID:14709716

GO term: regulation of smooth muscle tissue development
Any process that modulates the frequency, rate or extent of smooth muscle tissue development.
Identifier: GO:1905899
Parent terms: is a regulation of muscle tissue development
Regulates: regulates smooth muscle tissue development
